# RP11-63M22.2

Organism: Homo sapiens
Source: miEAA, NPInter mature

microRNAs (24):
hsa-miR-501-3p, hsa-miR-323a-3p, hsa-miR-23c, hsa-miR-129-5p, hsa-miR-3529-5p, hsa-miR-379-3p, hsa-miR-4306, hsa-miR-4644, hsa-miR-185-3p, hsa-miR-502-5p, hsa-miR-155-3p, hsa-miR-142-3p, hsa-miR-454-3p, hsa-miR-494-3p, hsa-miR-301a-3p, hsa-miR-216a-3p, hsa-miR-409-5p, hsa-miR-301b-3p, hsa-miR-374a-3p, hsa-miR-384, hsa-miR-374b-3p, hsa-miR-3681-3p, hsa-miR-493-5p, hsa-miR-299-3p
